Organism: Mus musculus
Source: Gene Ontology annotations
Aspect: cellular component
Evidence codes: IBA biological aspect of ancestor; IEA electronic annotation; ISO sequence orthology

Genes annotated directly (3):
- Srebf2 (sterol regulatory element binding factor 2): part of, IEA; ISO
- Insig1 (insulin induced gene 1): part of, IBA; IEA; ISO
- Insig2 (insulin induced gene 2): part of, IBA; IEA; ISO

GO term: SREBP-SCAP-Insig complex
A protein complex formed by the association of sterol regulatory element binding protein (SREBP), SREBP-cleavage-activating protein (SCAP), and an Insig protein (Insig-1 or Insig-2) in the ER membrane.
Identifier: GO:0032937
Parent terms: is a membrane protein complex; is a endoplasmic reticulum protein-containing complex; part of endoplasmic reticulum membrane
